Organism: Mus musculus
Source: MSigDB 2026.2.Mm, Reactome pathways

Members (56):
Adamts13, Agrn, Ano5, Ano6, App, Cd177, F10, F11, F12, F13a1, F13b, F2, F2r, F3, F5, F7, F8, F9, Fga, Fgb, Fgg, Gp1ba, Gp1bb, Gp5, Gp9,
Gpc1, Gpc2, Gpc3, Gpc4, Gpc5, Gpc6, Itga2b, Itgb3, Klkb1, Kng2, Pf4, Proc, Procr, Pros1, Proz, Prtn3, Sdc1, Sdc2, Sdc3, Sdc4, Serpina10, Serpina5, Serpinc1, Serpind1, Serpine1,
Serpine2, Serping1, Smpd1, Tfpi, Thbd, Vwf

Set: REACTOME_COAGULATION_PATHWAY
Coagulation pathway
Exact source: R-MMU-9769740
